NIPAL2 (Homo sapiens): relations recorded in MSigDB transcription factor motif sets

NIPAL2 has its expression controlled by ELF2; ETS2; ETV7; FOXO4; GABPA; GABPB2; LEF1; SOX9; TCF3.